TG(14:1(9Z)/22:5(4Z,7Z,10Z,13Z,16Z)/22:5(4Z,7Z,10Z,13Z,16Z))
Homo sapiens, Harmonizome dataset HMDB Metabolites of Enzymes

Link: http://www.hmdb.ca/metabolites/HMDB48245
Set type: metabolite
Association: protein-metabolite associations by manual literature curation
Measurement: association by literature curation

Genes (34):
MGLL, MOGAT3, APOA4, MOGAT2, LPL, PNPLA3, PNLIP, PLB1, APOA5, DGAT1, PNLIPRP1, APOA1, CEL, APOB, APOC3, DGAT2, CPT1B, CPT1A, LIPG, PNLIPRP2, LIPE, P4HB, CPT2, MTTP, CD36,
MOGAT1, LIPA, LIPC, SLC27A1, APOE, PNPLA4, CES1, CETP, LIPF
